GO0045596 negative regulation of cell differentiation
Rattus norvegicus, miEAA, miRWalk GO mature

microRNAs (5):
rno-miR-124-3p, rno-miR-127-3p, rno-miR-290, rno-miR-29b-3p, rno-miR-34a-5p
